microRNA set: estrogen metabolic process (GO:0008210)
Species: Mus musculus
Database: miEAA, GO Annotations indirect mature

microRNAs (38):
- mmu-miR-1264-3p
- mmu-miR-129-1-3p
- mmu-miR-129-2-3p
- mmu-miR-17-5p
- mmu-miR-181a-5p
- mmu-miR-1894-5p
- mmu-miR-1905
- mmu-miR-204-5p
- mmu-miR-211-5p
- mmu-miR-219a-5p
- mmu-miR-223-3p
- mmu-miR-3064-5p
- mmu-miR-3085-3p
- mmu-miR-3087-3p
- mmu-miR-3097-3p
- mmu-miR-30e-5p
- mmu-miR-320-3p
- mmu-miR-329-3p
- mmu-miR-340-5p
- mmu-miR-343
- mmu-miR-344d-3p
- mmu-miR-344e-3p
- mmu-miR-3473d
- mmu-miR-362-3p
- mmu-miR-362-5p
- mmu-miR-410-3p
- mmu-miR-466f-3p
- mmu-miR-466i-3p
- mmu-miR-466l-3p
- mmu-miR-467f
- mmu-miR-544-5p
- mmu-miR-667-3p
- mmu-miR-669f-3p
- mmu-miR-674-5p
- mmu-miR-717
- mmu-miR-7b-5p
- mmu-miR-881-3p
- mmu-miR-883a-5p
